Organism: Caenorhabditis elegans
Source: WormEnrichr library RNAi Phenotypes WormBase 2018
Set type: genes associated with a phenotype

Genes (16):
- rab-7 (Ras-related protein Rab-7a)
- par-3 (PDZ domain-containing protein;Partitioning defective protein 3)
- tba-1 (Tubulin alpha chain)
- src-1 (Tyrosine protein-kinase src-1)
- rab-11.1 (Ras-related protein rab-11.1)
- tass-1 (Protein FAM32A)
- tba-2 (Tubulin alpha-2 chain)
- dnc-2 (putative dynactin subunit 2)
- mom-2 (Protein mom-2)
- W03C9.5 (PTK2)
- zyg-9 (Zygote defective protein 9)
- tbb-1 (Tubulin beta chain)
- mei-2 (Meiotic spindle formation protein 2)
- drsh-1 (Ribonuclease 3)
- tbb-2 (Tubulin beta-2 chain)
- C36E8.4 (SH3 domain-containing protein)

Gene set: spindle orientation variant WBPhenotype:0001681
